# extrinsic component of presynaptic membrane

Organism: Homo sapiens
Source: SynGO expert annotations, shown on human orthologs

Genes annotated directly (8):
- C1QA (complement C1q A chain): (Intact tissue, Antibody, Electron Microscopy) PMID 23946404
- C1QB (complement C1q B chain): (Intact tissue, Antibody, Electron Microscopy) PMID 23946404
- C1QC (complement C1q C chain): (Intact tissue, Antibody, Electron Microscopy) PMID 23946404
- CTNNA2 (catenin alpha 2): (Intact tissue, Antibody, Electron Microscopy, IP + WB/MSMS) PMID 8909549
- CYTH1 (cytohesin 1): (Cultured neurons, Non-neuronal tissue, Over-expression, Confocal) PMID 9927699
- SNAP25 (synaptosome associated protein 25): (Cultured neurons, Antibody, Electron Microscopy) PMID 15983999
- STXBP1 (syntaxin binding protein 1): (Cultured neurons, Genetic transformation, Confocal, Microscopy) PMID 24590174
- STXBP5 (syntaxin binding protein 5): (Intact tissue, Antibody, Electron Microscopy, Western blot, Biochemical fractionation) PMID 9620695

Identifier: GO:0098888
Parent terms: under presynaptic membrane
